ZNF384 (zinc finger protein 384) (part 4 of 4)
Homo sapiens, GTRD 20.06

Method: at least one ChIP-seq meta-cluster of the factor in the promoter, -1000 to +100 bp from the transcription start site

Bound genes, continued:
RAD17, RAD21-AS1, RAD23B, RAD50, RAD51, RAD51AP1, RAD51B, RAD51C, RAD52, RAD54L, RAD9A, RAD9B, RADIL, RAET1M, RAF1, RAI1, RALGAPA1, RALGAPA2, RALGAPB, RALGDS, RALYL, RANBP1, RANBP17, RANBP2, RANBP9,
RAP1A, RAP1GAP2, RAP1GDS1, RAP2C, RAP2C-AS1, RAP2CP1, RAPGEF1, RAPGEF2, RAPGEF3, RAPGEF4, RAPGEFL1, RARA, RARS2, RASAL2, RASEF, RASGEF1B, RASGRF1, RASGRF2, RASGRP3, RASL10A, RASSF3, RASSF8, RASSF8-AS1, RB1, RBBP4,
RBBP5, RBBP6, RBBP7, RBBP8, RBBP8-AS1, RBCK1, RBFOX2, RBISP5, RBKS, RBL2, RBM12, RBM15, RBM15-AS1, RBM15B, RBM18, RBM19, RBM20, RBM23, RBM25, RBM28, RBM3, RBM33, RBM39, RBM39P1, RBM4,
RBM42, RBM45, RBM5, RBM6, RBM7, RBMS1, RBMS2, RBMS3, RBMS3-AS3, RBMX, RBP7, RBPJ, RBPMS, RBPMS2, RBSN, RBX1, RC3H1, RC3H2, RCAN1, RCAN2, RCAN3, RCC1L, RCC2, RCC2-AS1, RCCD1,
RCL1, RCOR1, RCOR3, RD3, RDH10, RDH5, RDM1P5, REC8, REDIC1, REEP2, REEP3, REEP5, REEP6, RELN, RELT, RENBP, REP15, REPIN1, REPS1, REPS2, RERE, RERG, RETREG1, RETREG1-AS1, REV1,
REV3L, REXO2, REXO4, RFC2, RFC4, RFC5, RFFL, RFK, RFPL1, RFTN1, RFWD3, RFX2, RFXANK, RFXAP, RGL3, RGMA, RGMB, RGMB-AS1, RGN, RGPD8, RGS3, RGS4, RGS5, RGS6, RHBDD1,
RHBDD2, RHBDD3, RHBDF1, RHBDF2, RHBDL3, RHEBL1, RHEX, RHNO1, RHOBTB2, RHOBTB3, RHOG, RHOH, RHOQ, RHOT1, RHOT2, RHOU, RHPN1, RHPN1-AS1, RHPN2, RIBC2, RIC3, RIC8B, RIGI, RILPL1, RILPL2,
RIMKLB, RIMS1, RIMS2, RIN2, RIOK1, RIOK2, RIOX2, RIPK1, RIPK4, RIPOR1, RIPOR3-AS1, RLIG1, RLIM, RMC1, RMDN1, RMDN3, RMND1, RMND5B, RN7SK, RN7SKP1, RN7SKP119, RN7SKP130, RN7SKP145, RN7SKP152, RN7SKP193,
RN7SKP202, RN7SKP270, RN7SKP3, RN7SKP89, RN7SKP92, RN7SL101P, RN7SL11P, RN7SL124P, RN7SL131P, RN7SL14P, RN7SL160P, RN7SL163P, RN7SL164P, RN7SL165P, RN7SL169P, RN7SL174P, RN7SL182P, RN7SL183P, RN7SL18P, RN7SL197P, RN7SL198P, RN7SL204P, RN7SL208P, RN7SL225P, RN7SL233P,
RN7SL254P, RN7SL278P, RN7SL290P, RN7SL3, RN7SL305P, RN7SL309P, RN7SL310P, RN7SL34P, RN7SL357P, RN7SL378P, RN7SL379P, RN7SL387P, RN7SL391P, RN7SL394P, RN7SL404P, RN7SL408P, RN7SL40P, RN7SL426P, RN7SL440P, RN7SL441P, RN7SL442P, RN7SL444P, RN7SL457P, RN7SL473P, RN7SL493P,
RN7SL49P, RN7SL50P, RN7SL515P, RN7SL521P, RN7SL524P, RN7SL525P, RN7SL535P, RN7SL538P, RN7SL543P, RN7SL547P, RN7SL555P, RN7SL558P, RN7SL55P, RN7SL560P, RN7SL577P, RN7SL580P, RN7SL587P, RN7SL594P, RN7SL60P, RN7SL616P, RN7SL636P, RN7SL678P, RN7SL67P, RN7SL689P, RN7SL692P,
RN7SL693P, RN7SL709P, RN7SL736P, RN7SL74P, RN7SL750P, RN7SL775P, RN7SL78P, RN7SL793P, RN7SL79P, RN7SL81P, RN7SL823P, RN7SL824P, RN7SL832P, RN7SL836P, RN7SL861P, RN7SL89P, RNA5SP115, RNA5SP125, RNA5SP143, RNA5SP152, RNA5SP19, RNA5SP209, RNA5SP21, RNA5SP224, RNA5SP230,
RNA5SP239, RNA5SP250, RNA5SP274, RNA5SP282, RNA5SP287, RNA5SP302, RNA5SP303, RNA5SP323, RNA5SP327, RNA5SP354, RNA5SP361, RNA5SP368, RNA5SP369, RNA5SP372, RNA5SP384, RNA5SP429, RNA5SP438, RNA5SP44, RNA5SP443, RNA5SP447, RNA5SP463, RNA5SP466, RNA5SP472, RNA5SP476, RNA5SP477,
RNA5SP48, RNA5SP49, RNA5SP492, RNA5SP498, RNA5SP502, RNA5SP503, RNA5SP516, RNA5SP65, RNA5SP71, RNA5SP80, RNA5SP82, RNA5SP97, RNASE10, RNASE4, RNASE6, RNASEH1P1, RNASEH1P2, RNASEH2A, RNASEH2B, RNASEH2C, RNASEK, RNASET2, RND1, RND2, RND3,
RNF10, RNF103, RNF111, RNF113A, RNF114, RNF115, RNF125, RNF126P1, RNF128, RNF13, RNF135, RNF144B, RNF145, RNF146, RNF149, RNF14P4, RNF157, RNF175, RNF183, RNF185, RNF186, RNF19A, RNF207, RNF212B, RNF213,
RNF214, RNF216, RNF216P1, RNF217, RNF217-AS1, RNF26, RNF31, RNF32-AS1, RNF4, RNF41, RNF43, RNF44, RNF6, RNF8, RNFT2, RNGTT, RNMT, RNU1-17P, RNU1-42P, RNU1-67P, RNU1-88P, RNU11, RNU11-2P, RNU11-5P, RNU2-15P,
RNU2-28P, RNU2-31P, RNU2-33P, RNU2-39P, RNU2-58P, RNU2-59P, RNU2-63P, RNU2-65P, RNU4-21P, RNU4-23P, RNU4-31P, RNU4-32P, RNU4-34P, RNU4-35P, RNU4-47P, RNU4-51P, RNU4-52P, RNU4-68P, RNU4-75P, RNU4-86P, RNU4ATAC, RNU4ATAC17P, RNU4ATAC18P, RNU4ATAC6P, RNU5A-1,
RNU5A-3P, RNU5A-7P, RNU5B-1, RNU5E-1, RNU5E-6P, RNU5F-1, RNU6-1, RNU6-1004P, RNU6-1008P, RNU6-100P, RNU6-1010P, RNU6-1013P, RNU6-1035P, RNU6-1043P, RNU6-1050P, RNU6-1055P, RNU6-1057P, RNU6-1060P, RNU6-106P, RNU6-1083P, RNU6-1089P, RNU6-1097P, RNU6-1104P, RNU6-1106P, RNU6-1114P,
RNU6-1116P, RNU6-1121P, RNU6-113P, RNU6-1149P, RNU6-1156P, RNU6-1157P, RNU6-1158P, RNU6-1162P, RNU6-1165P, RNU6-1169P, RNU6-1177P, RNU6-1183P, RNU6-118P, RNU6-1190P, RNU6-1191P, RNU6-1201P, RNU6-1208P, RNU6-122P, RNU6-1232P, RNU6-1233P, RNU6-1248P, RNU6-1279P, RNU6-1297P, RNU6-1299P, RNU6-1309P,
RNU6-131P, RNU6-1322P, RNU6-1331P, RNU6-1333P, RNU6-1337P, RNU6-135P, RNU6-136P, RNU6-147P, RNU6-15P, RNU6-176P, RNU6-194P, RNU6-195P, RNU6-199P, RNU6-201P, RNU6-206P, RNU6-208P, RNU6-216P, RNU6-218P, RNU6-223P, RNU6-225P, RNU6-229P, RNU6-233P, RNU6-239P, RNU6-245P, RNU6-254P,
RNU6-258P, RNU6-273P, RNU6-281P, RNU6-288P, RNU6-28P, RNU6-291P, RNU6-299P, RNU6-302P, RNU6-309P, RNU6-318P, RNU6-319P, RNU6-328P, RNU6-336P, RNU6-340P, RNU6-341P, RNU6-353P, RNU6-356P, RNU6-358P, RNU6-35P, RNU6-364P, RNU6-369P, RNU6-375P, RNU6-379P, RNU6-384P, RNU6-391P,
RNU6-393P, RNU6-396P, RNU6-403P, RNU6-406P, RNU6-407P, RNU6-409P, RNU6-40P, RNU6-41P, RNU6-421P, RNU6-429P, RNU6-430P, RNU6-446P, RNU6-453P, RNU6-468P, RNU6-482P, RNU6-487P, RNU6-495P, RNU6-497P, RNU6-500P, RNU6-507P, RNU6-523P, RNU6-529P, RNU6-541P, RNU6-558P, RNU6-571P,
RNU6-57P, RNU6-592P, RNU6-600P, RNU6-611P, RNU6-618P, RNU6-621P, RNU6-625P, RNU6-628P, RNU6-638P, RNU6-63P, RNU6-645P, RNU6-660P, RNU6-662P, RNU6-665P, RNU6-66P, RNU6-678P, RNU6-693P, RNU6-696P, RNU6-6P, RNU6-7, RNU6-700P, RNU6-731P, RNU6-735P, RNU6-759P, RNU6-760P,
RNU6-765P, RNU6-767P, RNU6-768P, RNU6-782P, RNU6-788P, RNU6-790P, RNU6-796P, RNU6-810P, RNU6-813P, RNU6-817P, RNU6-818P, RNU6-824P, RNU6-826P, RNU6-845P, RNU6-847P, RNU6-863P, RNU6-874P, RNU6-876P, RNU6-877P, RNU6-892P, RNU6-898P, RNU6-910P, RNU6-918P, RNU6-919P, RNU6-920P,
RNU6-922P, RNU6-92P, RNU6-930P, RNU6-938P, RNU6-940P, RNU6-94P, RNU6-951P, RNU6-957P, RNU6-960P, RNU6-964P, RNU6-969P, RNU6-971P, RNU6-97P, RNU6-990P, RNU6-996P, RNU6-997P, RNU6ATAC, RNU6ATAC16P, RNU6ATAC17P, RNU6ATAC19P, RNU6ATAC30P, RNU6ATAC4P, RNU7-10P, RNU7-110P, RNU7-113P,
RNU7-11P, RNU7-128P, RNU7-140P, RNU7-141P, RNU7-14P, RNU7-153P, RNU7-161P, RNU7-169P, RNU7-175P, RNU7-179P, RNU7-188P, RNU7-193P, RNU7-195P, RNU7-197P, RNU7-19P, RNU7-21P, RNU7-27P, RNU7-40P, RNU7-45P, RNU7-50P, RNU7-57P, RNU7-61P, RNU7-63P, RNU7-68P, RNU7-70P,
RNU7-71P, RNU7-94P, RNU7-97P, RNVU1-14, RNVU1-15, RNVU1-2, RNVU1-2A, RNVU1-33, RNVU1-6, RNY1P10, RNY1P11, RNY1P9, RNY3P14, RNY3P16, RNY4, RNY4P10, RNY4P13, RNY4P17, RNY4P20, RNY4P25, RNY4P3, RNY4P36, RNY4P7, RNY4P9, ROCK2,
ROGDI, ROPN1L, RORA, RP1L1, RPA1, RPA2, RPAP1, RPAP2, RPAP3, RPE, RPGRIP1, RPGRIP1L, RPH3AL, RPL10AP12, RPL10P18, RPL10P5, RPL10P9, RPL12, RPL12P24, RPL12P37, RPL12P45, RPL12P49, RPL13, RPL13AP20, RPL13AP26,
RPL13P4, RPL15P16, RPL15P4, RPL15P9, RPL17P28, RPL17P36, RPL17P47, RPL17P50, RPL17P8, RPL18A, RPL18AP6, RPL18P10, RPL19, RPL19P13, RPL19P3, RPL21P11, RPL21P112, RPL21P122, RPL21P133, RPL21P134, RPL21P135, RPL21P137, RPL21P14, RPL21P20, RPL21P28,
RPL21P42, RPL21P43, RPL21P60, RPL21P62, RPL21P72, RPL21P89, RPL22, RPL22L1, RPL22P23, RPL22P3, RPL23A, RPL23AP12, RPL23AP18, RPL23AP26, RPL23AP31, RPL23AP48, RPL23AP5, RPL23AP52, RPL23AP65, RPL23AP66, RPL23AP79, RPL23AP90, RPL23P7, RPL24, RPL26L1,
RPL26L1-AS1, RPL27, RPL27P7, RPL27P8, RPL29, RPL29P34, RPL3, RPL31P10, RPL31P18, RPL31P19, RPL31P37, RPL31P51, RPL31P54, RPL31P58, RPL31P61, RPL32P1, RPL32P18, RPL32P26, RPL32P29, RPL32P3, RPL32P32, RPL34, RPL34-DT, RPL34P12, RPL34P21,
RPL34P26, RPL34P27, RPL34P4, RPL35, RPL35AP, RPL35AP17, RPL35P10, RPL35P5, RPL35P9, RPL36, RPL36AP45, RPL36AP46, RPL37, RPL37AP4, RPL37P15, RPL37P17, RPL37P25, RPL38, RPL39L, RPL3P7, RPL41, RPL4P6, RPL5, RPL5P11, RPL5P33,
RPL6, RPL7, RPL7AP26, RPL7AP3, RPL7AP60, RPL7AP61, RPL7AP64, RPL7L1, RPL7L1P21, RPL7P18, RPL7P30, RPL7P4, RPL7P51, RPL7P52, RPL9P14, RPL9P17, RPL9P2, RPL9P25, RPL9P30, RPL9P32, RPLP0, RPLP2, RPN1, RPP14, RPP30,
RPP38-DT, RPRD1B, RPRD2, RPS10, RPS10-NUDT3, RPS10P13, RPS11, RPS12, RPS12P6, RPS13, RPS13P2, RPS13P3, RPS13P7, RPS15A, RPS15AP17, RPS15AP30, RPS15AP6, RPS17P3, RPS18, RPS18P1, RPS19, RPS20, RPS20P17, RPS20P20, RPS20P31,
RPS20P6, RPS23, RPS23P10, RPS24, RPS26P45, RPS27, RPS27AP19, RPS27L, RPS27P30, RPS28P2, RPS29, RPS29P20, RPS2P11, RPS2P15, RPS2P16, RPS2P28, RPS2P40, RPS2P47, RPS2P49, RPS2P8, RPS3, RPS3AP28, RPS3AP37, RPS3P1, RPS3P3,
RPS4XP11, RPS4XP22, RPS4XP7, RPS5P7, RPS6, RPS6KA1, RPS6KA6, RPS6KL1, RPS6P17, RPS6P8, RPS7, RPS8P5, RPS9, RPS9P4, RPSA, RPSAP18, RPSAP31, RPSAP33, RPSAP52, RPSAP54, RPSAP61, RPUSD2, RPUSD3, RRAGA, RRAGC,
RRM1, RRM2, RRP12, RRP36, RRP7A, RS1, RSAD1, RSF1, RSL24D1, RSPH14, RSPH3, RSPRY1, RSRC1, RSRC2, RSRP1, RTBDN, RTF1, RTF2, RTL6, RTN3, RTN4, RTTN, RUBCN, RUBCNL, RUFY1,
RUFY2, RUNX1T1, RUNX2, RUSF1, RUVBL1, RUVBL1-AS1, RUVBL2, RWDD2B, RWDD4, RXRB, RXYLT1, RYR1, RYR2, RYR3, S100A1, S100A10, S100A13, S100A2, S100A4, S100B, S100PBP, S100Z, S1PR1, SAAL1, SAC3D1,
SACK1A-AS1, SACM1L, SAFB2, SAG, SALL4P4, SAMD13, SAMD3, SAMD4A, SAMD4B, SAMHD1, SANBR, SAP18, SAP30, SAP30-DT, SAP30L, SAPCD2, SAR1A, SAR1B, SARAF, SARDH, SARS2, SART3, SASH1, SAT1, SAT1-DT,
SAT2, SATB1, SATB2-AS1, SAV1, SAXO5, SAXO6, SBDSP1, SBF2, SBF2-AS1, SBK1, SCAANT1, SCAF1, SCAF11, SCAF4, SCAF8, SCAI, SCAMP1-AS1, SCAMP2, SCAMP3, SCAND1, SCAND3, SCAPER, SCARNA16, SCARNA18, SCARNA18B,
SCARNA2, SCARNA20, SCARNA23, SCARNA4, SCARNA9, SCART1, SCAT1, SCAT8, SCFD1, SCG2, SCG5, SCHIP1, SCIRT, SCML1, SCML2, SCML4, SCN1A, SCN2A, SCN2B, SCN3A, SCN4B, SCNN1A, SCNN1G, SCP2, SCPEP1,
SCTR-AS1, SCUBE2, SCYL2, SDAD1, SDAD1-AS1, SDAD1P1, SDC1, SDC2, SDCBP2, SDCBP2P1, SDCCAG8, SDHA, SDHAF3, SDHAP2, SDHB, SDK1, SDK2-AS1, SDR39U1, SEBOX, SEC11A, SEC13, SEC14L1, SEC14L2, SEC1P, SEC23A,
SEC23IP, SEC24A, SEC24C, SEC24D, SEC31A, SEC31B, SEC61A2, SEC61G, SEC61G-DT, SEC62, SECTM1, SEH1L, SEL1L2, SELE, SELENOH, SELENOI, SELENOM, SELENOP, SELENOW, SEM1, SEMA3A, SEMA3B, SEMA3E, SEMA4A, SEMA4B,
SEMA4D, SEMA5B, SEMA6A, SEMA6A-AS1, SEMA6A-AS2, SEMA6B, SENP1, SENP2, SENP3, SENP5, SENP6, SENP7, SENP8, SEPSECS, SEPTIN1, SEPTIN10, SEPTIN11, SEPTIN7P12, SEPTIN9, SERAC1, SERBP1, SERINC3, SERINC5, SERPINA11, SERPINA3,
SERPINB6, SERPINB8P1, SERPIND1, SERPINE1, SERPINF1, SERPING1, SERTAD1, SESN1, SESN2, SET, SETBP1, SETD4, SETD6, SETDB1, SETX, SEZ6, SEZ6L2, SF1, SF3A2, SF3A3, SF3B2, SF3B3, SF3B4, SF3B6, SFI1,
SFMBT1, SFMBT2, SFPQ, SFSWAP, SFT2D1, SFT2D2, SFTA1P, SFXN1, SFXN2, SFXN4, SGCA, SGCE, SGCZ, SGF29, SGIP1, SGK1, SGK2, SGMS1, SGSM2, SGSM3, SGTA, SH2B1, SH2D3A, SH2D3C, SH2D4A,
SH3BGR, SH3BGRL, SH3BP1, SH3BP5, SH3D19, SH3GL1, SH3GLB1, SH3GLB2, SH3KBP1, SH3RF2, SHANK1, SHANK2, SHARPIN, SHBG, SHC3, SHCBP1L, SHD, SHFL, SHH, SHKBP1, SHLD2, SHLD3, SHMT1, SHMT2, SHOX2,
SHPRH, SHQ1, SHROOM3, SHTN1, SIAE, SIDT1, SIDT2, SIK2, SIL1, SIMC1, SIN3A, SIN3B, SIPA1, SIPA1L3, SIRAL2, SIRT1, SIRT2, SIRT4, SIRT5, SIRT6, SIRT7, SIX1, SKA2, SKAP1, SKAP1-AS2,
SKIC8, SKIDA1, SKIL, SKOR1-AS1, SLA2, SLAIN2, SLAMF7, SLAMF9, SLC11A1, SLC11A2, SLC12A2, SLC12A2-DT, SLC12A4, SLC12A9-AS1, SLC13A3, SLC13A5, SLC16A1, SLC16A10, SLC16A14, SLC16A3, SLC16A4, SLC16A5, SLC16A7, SLC17A2, SLC17A5,
SLC17A6, SLC17A8, SLC18B1, SLC19A3, SLC1A6, SLC20A2, SLC22A16, SLC22A2, SLC22A5, SLC22A7, SLC22A9, SLC23A1, SLC23A3, SLC24A1, SLC24A3-AS1, SLC25A10, SLC25A14, SLC25A15, SLC25A16, SLC25A19, SLC25A1P5, SLC25A20, SLC25A21-AS1, SLC25A22, SLC25A23,
SLC25A24, SLC25A25, SLC25A27, SLC25A3, SLC25A30, SLC25A32, SLC25A34, SLC25A36, SLC25A38, SLC25A3P1, SLC25A42, SLC25A43, SLC25A45, SLC25A46, SLC25A51, SLC25A51P4, SLC25A52, SLC25A6, SLC25A6P3, SLC25A6P4, SLC26A10P, SLC26A11, SLC26A5, SLC27A1, SLC27A3,
SLC27A5, SLC28A3, SLC29A1, SLC29A2, SLC29A3, SLC2A1, SLC2A14, SLC2A3, SLC2A4, SLC2A5, SLC2A7, SLC2A9, SLC30A1, SLC30A5, SLC30A6-DT, SLC35A3, SLC35B1, SLC35D2, SLC35D4, SLC35E2B, SLC35F2, SLC35F5, SLC35F6, SLC35H1, SLC36A1,
SLC36A4, SLC37A3, SLC37A4, SLC38A10, SLC38A6, SLC38A7, SLC38A9, SLC39A1, SLC39A11, SLC39A14, SLC39A3, SLC39A8, SLC3A1, SLC3A2, SLC41A2, SLC41A3-AS1, SLC43A2, SLC44A1, SLC44A2, SLC44A3, SLC44A4, SLC45A4, SLC47A1P1, SLC47A2, SLC4A1AP,
SLC4A2, SLC4A7, SLC4A8, SLC51A, SLC51B, SLC52A1, SLC5A10, SLC5A2, SLC5A4, SLC60A1, SLC60A2-DT, SLC6A12, SLC6A12-AS1, SLC6A15, SLC6A16, SLC71A1, SLC71A2, SLC7A11, SLC7A6, SLC7A7, SLC7A8, SLC7A9, SLC8A3, SLC8B1, SLC9A1,
SLC9A3P3, SLC9A6, SLC9A7P1, SLCO1A2, SLCO2B1, SLF1, SLFN12L, SLIT1, SLIT1-AS1, SLIT2, SLIT3, SLITRK4, SLK, SLMAP, SLTM, SLU7, SLX9, SMAD1, SMAD2, SMAD3, SMAD4, SMAD5, SMAD6, SMAD7, SMARCA2,
SMARCA4, SMARCA5, SMARCAD1, SMARCAD1-DT, SMARCAL1, SMARCC2, SMARCD1, SMARCD2, SMARCE1, SMBD1P, SMC3, SMC4, SMC5, SMCHD1, SMCO2, SMG1, SMG1P1, SMG5, SMG6, SMG7, SMG7-AS1, SMG8, SMG9, SMIM12, SMIM14,
SMIM18, SMIM19, SMIM20, SMIM3, SMIM7, SMKR1, SMPD1, SMPD3, SMU1, SMUG1, SMUG1-AS1, SMUG1P1, SMURF1, SMYD3, SMYD4, SMYD5, SNAI2, SNAP23, SNAP47, SNAP91, SNAPIN, SNCA, SND1, SNF8, SNHG11,
SNHG12, SNHG16, SNHG17, SNHG20, SNHG32, SNHG33, SNHG4, SNHG5, SNHG7, SNORA11C, SNORA13, SNORA16A, SNORA16B, SNORA17A, SNORA17B, SNORA18, SNORA35, SNORA36A, SNORA46, SNORA47, SNORA50D, SNORA52, SNORA54, SNORA61, SNORA62,
SNORA63C, SNORA66, SNORA73B, SNORA75, SNORA7B, SNORC, SNORD100, SNORD101, SNORD114-19, SNORD118, SNORD12B, SNORD13, SNORD14B, SNORD15A, SNORD1A, SNORD29, SNORD3J, SNORD41, SNORD42A, SNORD42B, SNORD45C, SNORD4A, SNORD4B, SNORD5, SNORD50B,
SNORD61, SNORD63, SNORD65C, SNORD69, SNORD70B, SNORD71, SNORD82, SNORD96B, SNORD99, SNRNP200, SNRNP25, SNRNP27, SNRNP35, SNRNP40, SNRPA, SNRPB, SNRPC, SNRPD1, SNRPE, SNRPG, SNTA1, SNTB1-AS2, SNUPN, SNX1, SNX10-AS1,
SNX14, SNX16, SNX17, SNX18, SNX27, SNX29, SNX31, SNX5, SNX6, SNX7, SNX8, SNX9, SOCS2, SOCS3-DT, SOCS5, SOCS5P1, SOCS6, SOD1, SOD2, SON, SORBS1, SORBS2, SORBS3, SORCS1, SORD,
SORL1, SOS1, SOS2, SOSTDC1, SOWAHA, SOWAHC, SOX10, SOX13, SOX2-OT, SOX5, SOX6, SOX9-AS1, SP1, SP100, SP140L, SP3, SP8, SPA17, SPACA3, SPACDR, SPAG1, SPAG17, SPAG4, SPAG6, SPAG9,
SPARC, SPART, SPATA13, SPATA2, SPATA21, SPATA24, SPATA31D2P, SPATA4, SPATA45, SPATS2, SPC24, SPC25, SPCS1, SPDL1, SPDYA, SPEF1, SPEF2, SPEN, SPG11, SPG21, SPHK1, SPIC, SPIDR, SPIN4, SPINK13,
SPINK2, SPINK6, SPINT1-AS1, SPINT2, SPIRE1, SPIRE2, SPMAP1, SPMIP10, SPMIP11, SPMIP3, SPNS1, SPNS3, SPOCD1, SPOCK1, SPOCK2, SPOP, SPOUT1, SPP1, SPPL2A, SPPL3, SPR, SPRED1, SPRED2, SPRED3, SPRING1,
SPRR2F, SPRY1, SPRY4, SPRYD3, SPSB1, SPTAN1, SPTLC1P4, SPTLC2, SQSTM1, SRARP, SRBD1, SRC, SRCAP-AS1, SRCIN1, SRD5A1, SRD5A3-AS1, SREBF2, SREK1, SRF, SRFBP1, SRGAP3, SRGN, SRI, SRP14, SRP14P5,
SRP19, SRP54, SRP68, SRP72, SRPK2, SRPRB, SRRD, SRRM1, SRRM2, SRRM2-AS1, SRRM3, SRRT, SRSF10, SRSF11, SRSF2, SRSF4, SRSF5, SRSF6, SRSF7, SRSF9, SRXN1, SS18, SS18L2, SSB, SSBL3P,
SSBP1, SSBP4, SSC4D, SSH1, SSPN, SSR2, SSR3, SSR4P1, SSRP1, SSU72-AS1, SSX13P, SSX2IP, SSX3, ST13, ST13P19, ST18, ST3GAL2, ST3GAL4, ST3GAL6, ST6GAL1, ST6GALNAC2, ST6GALNAC4P1, ST6GALNAC6, ST7-AS1, ST7-AS2,
ST7-OT4, ST8SIA5, STAB2, STAC2, STAC3, STAG2, STAG3, STAG3L3, STAG3L4, STAM, STAM-DT, STAP1, STAR, STARD10, STARD13, STARD13-AS, STARD7, STARD9, STAT2, STAT3, STAT4, STAT5A, STAT6, STAU1, STC1,
STEAP1, STEEP1, STIL, STIM1, STIM2, STIM2-AS1, STING1, STIP1, STK10, STK17A, STK3, STK33, STK36, STK38L, STK40, STKLD1, STMN3, STOML2, STOML3, STON2, STOX1, STPG1, STPG2, STRA6, STRADA,
STRAP, STRIP1, STRN3, STRN4, STT3A, STUM, STX10, STX12, STX16, STX16-NPEPL1, STX18, STX18-AS1, STX1A, STX6, STX8, STXBP1, STXBP4, STXBP5-AS1, STXBP6, STYK1, STYX, SUB1, SUCLA2, SUCO, SUDS3,
SUFU, SUGCT, SUGP1, SUGP2, SUGT1, SULF2, SULT1A1, SULT1C2, SULT2B1, SULT4A1, SULT6B1, SUMF2, SUMO1, SUMO2, SUMO2P16, SUN1, SUOX, SUPT16H, SUPT3H, SUPT5H, SUPT6H, SUPT7L, SUPV3L1, SURF2, SURF4,
SUSD1, SUSD4, SUV39H2, SUZ12, SV2B, SVIL, SVOP, SYBU, SYCE2, SYCE3, SYCP2L, SYDE1, SYMPK, SYN3, SYNE1, SYNE1-AS1, SYNE2, SYNGAP1, SYNGR2, SYNJ1, SYNJ2, SYNM, SYNPO2, SYNPO2L, SYNPO2L-AS1,
SYNRG, SYPL2, SYS1, SYT1, SYT11, SYT12, SYT17, SYT2, SYT3, SYT9-AS1, SZRD1, TAAR5, TAB2, TACC1, TACC3, TACO1, TACR1-AS1, TADA1, TADA2A, TAF12, TAF13, TAF1A-AS1, TAF1D, TAF2, TAF3,
TAF4, TAF5, TAF6, TAF6L, TAF7L, TAF8, TAFA1, TAFA4, TAGAP, TALDO1, TAMM41, TANC2, TANGO6, TANK, TAOK1, TAOK3, TARBP1, TARS1, TARS2, TASOR, TASOR2, TASP1, TAT-AS1, TATDN2, TATDN3,
TAX1BP1-AS1, TBC1D1, TBC1D13, TBC1D14, TBC1D15, TBC1D19, TBC1D21, TBC1D22A, TBC1D23, TBC1D25, TBC1D30, TBC1D32, TBC1D3P7, TBC1D4, TBC1D5, TBC1D8, TBC1D8B, TBCA, TBCB, TBCC, TBCD, TBK1, TBKBP1, TBL1X, TBL1XR1,
TBP, TBPL1, TBR1, TBX1, TBX3-AS1, TBX4, TBXA2R, TCAP, TCEA2, TCEAL9, TCEANC, TCERG1, TCF12, TCF15, TCF19, TCF20, TCF24, TCF25, TCF3, TCF4, TCF7, TCF7L1, TCF7L2, TCFL5, TCHP,
TCP10L, TCTN1, TCTN3, TDG, TDH, TDRD12, TDRD3, TDRD7, TDRD9, TEAD2, TEC, TECPR1, TECPR2, TECTA, TEFM, TEKT3, TELO2, TENM2, TENT2, TENT4B, TENT5B, TERF2, TET2, TEX11, TEX12,
TEX13D, TEX14, TEX19, TEX26-AS2, TEX41, TEX54, TF, TFAP2A, TFAP2D, TFAP4, TFB1M, TFCP2, TFCP2L1, TFDP2, TFG, TFGP1, TFIP11, TFPI, TFPT, TFR2, TFRC, TGDS, TGFA, TGFB2, TGFB3,
TGFBR3, TGFBRAP1, TGIF1, TGIF2, TGM2, TGM3, TGM5, TGOLN2, THADA, THAP10, THAP11, THBS3, THBS4, THBS4-AS1, THEM4, THEM5, THG1L, THOC1, THOC2, THOC5, THOC7, THOP1, THRIL, THUMPD1, THUMPD3,
THUMPD3-AS1, TIAL1, TIALD, TIAM1, TIAM2, TICRR, TIMCC, TIMM13, TIMM17B, TIMM21, TIMM22, TIMM29, TIMM44, TIMM50, TIMM9, TIMMDC1, TINF2, TIPE1, TIPE2, TIPIN, TIRAP-AS1, TJAP1, TJP3, TK1, TK2,
TLCD3B, TLDC2, TLE1-DT, TLE2, TLE3, TLE4, TLE6, TLL2, TLN2, TLR3, TLR5, TLX1, TLX3, TM2D1, TM2D3, TM4SF18, TM7SF3, TM9SF4, TMA16, TMBIM1, TMBIM6, TMC4, TMC5, TMC7, TMCC3,
TMCO2, TMCO4, TMCO6, TMED10, TMED5, TMED7, TMED7-TICAM2, TMEM100, TMEM101, TMEM108, TMEM115, TMEM120B, TMEM123, TMEM130, TMEM132A, TMEM135, TMEM138, TMEM141, TMEM147-AS1, TMEM14B, TMEM14B-DT, TMEM14C, TMEM150C, TMEM154, TMEM156,
TMEM161B, TMEM161B-DT, TMEM164, TMEM165, TMEM167A, TMEM167B, TMEM170A, TMEM179B, TMEM18-DT, TMEM183A, TMEM184A, TMEM184B, TMEM184C, TMEM185A, TMEM190, TMEM198B, TMEM200A, TMEM209, TMEM213, TMEM214, TMEM217, TMEM218, TMEM219, TMEM220, TMEM221,
TMEM222, TMEM229B, TMEM234, TMEM237, TMEM242, TMEM245, TMEM248, TMEM254, TMEM260, TMEM265, TMEM268, TMEM278, TMEM33, TMEM37, TMEM38B, TMEM39B, TMEM41A, TMEM50A, TMEM50B, TMEM51, TMEM51-AS1, TMEM59, TMEM63A, TMEM74B, TMEM79,
TMEM81, TMEM82, TMEM87B, TMEM9, TMEM91, TMEM94, TMEM98, TMEM9B, TMOD1, TMOD2, TMOD3, TMPO, TMPO-AS1, TMPOP2, TMPRSS11CP, TMPRSS13, TMPRSS3, TMPRSS4, TMPRSS7, TMSB4Y, TMT1A, TMTC2, TMUB2, TMX2, TMX2-CTNND1,
TMX3, TNFAIP3, TNFAIP6, TNFAIP8, TNFRSF10A, TNFRSF10A-DT, TNFRSF10B-AS1, TNFRSF10C, TNFRSF10D, TNFRSF13C, TNFRSF1A, TNFRSF21, TNFRSF25, TNFRSF8, TNFSF13B, TNFSF14, TNFSF18, TNIK, TNKS, TNKS2-DT, TNNT1, TNPO2, TNR, TNRC18, TNRC6A,
TNRC6C, TNS2-AS1, TOB2, TOE1, TOM1L1, TOMM20, TOMM20P2, TOMM40L, TOMM5, TOP1MT, TOP2A, TOP2B, TOP3A, TOP3B, TOP6BL, TOR1A, TOR1B, TOR3A, TOX2, TP53AIP1, TP53BP1, TP53BP2, TP53RK, TPD52, TPD52L1,
TPGS2, TPM1, TPM3, TPM4, TPP2, TPRA1, TPRG1, TPRG1-AS2, TPRG1LP1, TPRKB, TPRN, TPST1, TPST2, TRA2A, TRA2B, TRADD, TRAF2, TRAF3, TRAF3IP2, TRAF3IP2-AS1, TRAF3IP3, TRAF4, TRAF7, TRAJ2, TRAJ21,
TRAJ31, TRAJ53, TRAM1, TRAPPC10, TRAPPC13, TRAPPC14, TRAPPC2, TRAPPC3, TRAPPC6B, TRAPPC9, TRAV16, TRAV17, TRAV18, TRAV38-2DV8, TRAV39, TRAV40, TRBV18, TRBV21OR9-2, TRBV30, TRCR1, TRERF1, TREX1, TRIAP1, TRIB1, TRIB3,
TRIDDENT, TRIM11, TRIM11-AS1, TRIM13, TRIM14, TRIM15, TRIM23, TRIM25, TRIM27, TRIM28, TRIM31, TRIM33, TRIM34, TRIM36, TRIM37, TRIM4, TRIM45, TRIM47, TRIM56, TRIM59, TRIM63, TRIM64B, TRIM69, TRIM75, TRIM80P,
TRIO, TRIOBP, TRIP11, TRIP12, TRIP4, TRIP6, TRIR, TRMO, TRMT1, TRMT11, TRMT112, TRMT2A, TRMT2B, TRMT61B, TRMT9B, TRMU, TRNAU1AP, TROAP, TROAP-AS1, TRPC4AP, TRPC5OS, TRPM2, TRPM4, TRPM7, TRPM8,
TRPS1, TRPV2, TRRAP, TSACC, TSC1, TSC22D1, TSC22D3, TSEN2, TSEN54, TSFM, TSHZ1, TSHZ2, TSHZ3, TSLIG1, TSLIG3B, TSNAX, TSNAX-DISC1, TSNAX-DT, TSPAN10, TSPAN12, TSPAN14, TSPAN31, TSPAN6, TSPYL2, TSR2,
TSR3, TSSK3, TSTD1, TTBK1, TTC1, TTC13, TTC17, TTC19, TTC21B, TTC23, TTC23-AS1, TTC3, TTC39A, TTC39C, TTC4, TTC5, TTC6, TTC9C, TTI2, TTK, TTLL1, TTLL11-IT1, TTLL13, TTLL2, TTLL3,
TTLL4, TTLL5, TTLL7, TTTY15, TUBA1A, TUBA1C, TUBA3D, TUBA3FP, TUBA3GP, TUBA4A, TUBB, TUBB8, TUBB8P2, TUBD1, TUBE1, TUBG1P, TUBGCP4, TUFM, TULP1, TULP2, TULP3, TULP4, TUSC3, TUT4, TUT7,
TVP23B, TWF1, TXN2, TXNDC11, TXNDC12, TXNDC9, TXNIP, TXNL1, TXNL4A, TXNRD1, TXNRD1-AS1, TXNRD2, TYK2, TYMS, TYMSP2, TYRO3, TYROBP, TYSND1, TYW1B, TYW5, U2AF1L4, U2AF2, U2SURP, U3, U47924.3,
U91324.1, UACA, UBA1, UBA2, UBA3, UBA5, UBA6-DT, UBAC1, UBAC2, UBAP1L, UBASH3B, UBC, UBE2C, UBE2D2, UBE2D3, UBE2D3P3, UBE2D4, UBE2E1, UBE2E3, UBE2F, UBE2F-SCLY, UBE2G1, UBE2I-AS1, UBE2J2, UBE2Q2,
UBE2Q2P1, UBE2Q2P13, UBE2Q2P2, UBE2T, UBE2V1, UBE2V1P4, UBE2V1P7, UBE2V2, UBE2V2P4, UBE2Z, UBE3B, UBE4B, UBFD1, UBL5P4, UBL7, UBL7-DT, UBLCP1, UBOX5, UBP1, UBQLN1, UBQLN2, UBQLN4, UBR1, UBR4, UBR5,
UBR7, UBTF, UBXN1, UBXN11, UBXN2B, UBXN6, UBXN7, UBXN8, UCHL1, UCHL3, UCHL5, UCK2, UCKL1, UCN, UCP2, UCP3, UEVLD, UFC1, UFSP2, UGGT2, UGP2, UGT2B4, UHMK1, UHRF2, UIMC1,
ULBP1, ULK1, ULK2, ULK4P2, UMPS, UNC119, UNC13D, UNC45A, UNKL, UPF1, UQCC1, UQCC4, UQCC6, UQCR11, UQCRB, UQCRB-AS1, UQCRBP3, UQCRC1, UQCRFS1, UQCRFS1-DT, URAD, URAHP, URB1, URGCP, URI1,
UROD, UROS, USB1, USE1, USF1, USF1P1, USF2, USF3, USP1, USP10, USP11, USP13, USP15, USP18, USP19, USP2, USP20, USP28, USP3, USP30, USP31, USP32, USP32P1, USP33, USP34,
USP34-DT, USP36, USP37, USP39, USP4, USP40, USP43, USP44, USP45, USP48, USP49, USP50, USP53, USP54, USP6NL, USP6NL-AS1, USP7, USP8, USP9X, UST, UTP11, UTP14C, UTP15, UTP18, UTP4,
UTP6, UTRN, UTS2, UTS2B, UVSSA, UXS1, VAMP2, VAMP5, VAMP7, VAMP8, VAPA, VAPB, VARS1, VARS2, VASP, VAT1L, VAV1, VAV3, VAX1, VCAN, VCF1, VCF2, VDAC2, VDAC3, VEGFA,
VEGFB, VEZF1, VEZT, VEZTP1, VGLL4, VHL, VHLL, VIL1, VIM, VIM-AS1, VIPAS39, VIT, VKORC1, VMA12, VMAC, VMP1, VN1R106P, VN1R18P, VN1R57P, VNN2, VNN3P, VPS13C, VPS25, VPS26A, VPS26B,
VPS28, VPS29, VPS33A, VPS33B, VPS35, VPS35L, VPS37B, VPS37D, VPS41, VPS4A, VPS50, VPS51, VPS53, VPS72, VPS8, VPS9D1, VRK1, VSIG1, VSIG10, VSIG2, VSNL1, VTA1, VTRNA1-1, VTRNA1-2, VTRNA1-3,
VTRNA2-2P, VWA2, VWA3A, VWA7, VWA8, WAC, WAPL, WAPL-DT, WAS, WASHC4, WBP2, WBP4, WDFY3, WDFY3-AS2, WDHD1, WDPCP, WDR1, WDR11, WDR11-DT, WDR12, WDR18, WDR19, WDR20, WDR26, WDR31,
WDR33, WDR36, WDR43, WDR45, WDR48, WDR59, WDR6, WDR62, WDR64, WDR70, WDR73, WDR74, WDR76, WDR77, WDR82, WDR86-AS1, WDR87, WDR87BP, WDR88, WDR89, WDR90, WDR91, WDR93, WEE1, WEE2-AS1,
WFDC3, WHSC1L2P, WIPF1, WIPF2, WIPI1, WIPI2, WIZ, WNK1, WNK2, WNT2B, WNT5A, WNT8B, WRNIP1, WSB1, WSB2, WSCD2, WTAP, WWC1, WWOX, WWOX-AS2, WWP1, WWP1-AS1, WWP2, XIAP, XIST,
XK, XKR3, XKR8, XKR9, XPNPEP1, XPNPEP3, XPO1, XPO4, XPO5, XPO6, XPOT, XRCC1, XRCC3, XRCC4, XRCC5, XRCC6, XRCC6P3, XRN2, XRRA1, XTBD1, XXYLT1, XYLB, XYLT1, YAE1, YAF2,
YAP1, YARS1, YBX3, YDJC, YEATS4, YIF1B, YIPF2, YJU2, YKT6, YLPM1, YME1L1, YOD1, YPEL2, YTHDC1, YTHDF2, YWHAE, YWHAEP7, YWHAG, YWHAH-AS1, YWHAZ, YY1, YY1AP1, Y_RNA, Z69666.1, Z82244.1,
Z82244.2, Z93930.2, Z93930.3, Z95114.4, Z96074.1, Z97200.1, Z97205.1, Z97989.1, Z98752.1, Z99289.3, ZAN, ZAR1L, ZBED3-AS1, ZBED8, ZBTB10, ZBTB11-AS1, ZBTB17, ZBTB20, ZBTB21, ZBTB22, ZBTB24-DT, ZBTB25, ZBTB32, ZBTB35, ZBTB37,
ZBTB38, ZBTB40, ZBTB44-DT, ZBTB45, ZBTB46, ZBTB48, ZBTB6, ZBTB9, ZC3H11A, ZC3H12C, ZC3H12D, ZC3H13, ZC3H14, ZC3H15, ZC3H4, ZC3H6, ZC3H7A, ZC3H8, ZCCHC12, ZCCHC18, ZCCHC2, ZCCHC24, ZCCHC4, ZCCHC7, ZCCHC8,
ZCWPW1, ZDHHC17, ZDHHC19, ZDHHC2, ZDHHC20P2, ZDHHC4, ZDHHC5, ZDHHC7, ZEB1, ZEB2, ZEB2-AS1, ZER1, ZFAND1, ZFAND6, ZFAS1, ZFC3H1, ZFHX3, ZFHX4, ZFHX4-AS1, ZFP30, ZFP36, ZFP36L1, ZFP36L2, ZFP57, ZFP62,
ZFP82, ZFP91, ZFPM1, ZFR, ZFX, ZFY, ZFYVE16, ZFYVE19, ZFYVE26, ZHX1, ZIC1, ZKSCAN7, ZKSCAN8, ZMAT1, ZMAT3, ZMIZ1, ZMIZ2, ZMPSTE24, ZMYM1, ZMYM3, ZMYM4, ZMYM6, ZMYND10, ZMYND19, ZMYND8,
ZNF100, ZNF101, ZNF106, ZNF114, ZNF121, ZNF133, ZNF143, ZNF146, ZNF157, ZNF16, ZNF165, ZNF184, ZNF19, ZNF195, ZNF20, ZNF200, ZNF205, ZNF207, ZNF212, ZNF213, ZNF213-AS1, ZNF217, ZNF224, ZNF226, ZNF227,
ZNF230, ZNF233, ZNF234, ZNF236, ZNF25, ZNF25-DT, ZNF256, ZNF257, ZNF263, ZNF267, ZNF276, ZNF28, ZNF280D, ZNF281, ZNF283, ZNF284, ZNF287, ZNF295-AS1, ZNF3, ZNF302, ZNF322, ZNF324, ZNF326, ZNF331, ZNF335,
ZNF337, ZNF337-AS1, ZNF341, ZNF341-AS1, ZNF354B, ZNF362, ZNF365, ZNF367, ZNF385A, ZNF385B, ZNF385C, ZNF396, ZNF397, ZNF398, ZNF407, ZNF408, ZNF410, ZNF417, ZNF423, ZNF425, ZNF428, ZNF432, ZNF433, ZNF433-AS1, ZNF436-AS1,
ZNF438, ZNF443, ZNF444, ZNF45, ZNF451, ZNF461, ZNF473-AS1, ZNF48, ZNF480, ZNF487, ZNF490, ZNF506, ZNF507, ZNF518A, ZNF519, ZNF521, ZNF524, ZNF529-AS1, ZNF532, ZNF536, ZNF541, ZNF543, ZNF544, ZNF554, ZNF562,
ZNF565, ZNF567, ZNF569, ZNF57, ZNF570, ZNF572, ZNF573, ZNF574, ZNF575, ZNF579, ZNF580, ZNF581, ZNF583, ZNF586, ZNF587B, ZNF592, ZNF596, ZNF605, ZNF608, ZNF611, ZNF613, ZNF616, ZNF618, ZNF624, ZNF625,
ZNF627, ZNF628, ZNF629, ZNF638, ZNF639, ZNF653, ZNF655, ZNF658, ZNF664, ZNF670, ZNF670-ZNF695, ZNF678, ZNF684, ZNF687, ZNF689, ZNF696, ZNF7, ZNF700, ZNF701, ZNF704, ZNF706, ZNF71, ZNF710-AS1, ZNF717, ZNF718,
ZNF74, ZNF740, ZNF746, ZNF747-DT, ZNF750, ZNF76, ZNF766, ZNF768, ZNF771, ZNF776, ZNF777, ZNF780B, ZNF782, ZNF783, ZNF784, ZNF789, ZNF790, ZNF791, ZNF793-AS1, ZNF799, ZNF805, ZNF821, ZNF827, ZNF83, ZNF830,
ZNF833P, ZNF836, ZNF839, ZNF84, ZNF84-DT, ZNF841, ZNF843, ZNF852, ZNF875, ZNF892, ZNFX1, ZNG1E, ZNHIT1, ZNHIT2, ZNHIT3, ZNRF3, ZP2, ZPR1, ZRANB1, ZRANB2, ZRANB2-DT, ZRSR2, ZSCAN10, ZSCAN12, ZSCAN16,
ZSCAN16-AS1, ZSCAN2, ZSCAN30, ZSWIM4, ZSWIM7, ZSWIM8, ZUP1, ZYG11A, ZYX, ZZEF1, ZZZ3
